Organism: Xenopus tropicalis
Source: Alliance of Genome Resources disease annotations
Evidence codes: IEA electronic annotation

Associated genes (4):
- anxa1 (annexin A1 gene 1): marker via orthology, IEA based on ANXA1 (Hsa)
- anxa1.3 (annexin A1 gene 3): marker via orthology, IEA based on ANXA1 (Hsa)
- anxa2 (annexin A2): marker via orthology, IEA based on ANXA2 (Hsa)
- tp53 (tumor protein p53): implicated via orthology, IEA based on TP53 (Hsa)

Disease: paranasal sinus benign neoplasm
Identifier: DOID:1350
Parent terms: is a respiratory system benign neoplasm; is a Paranasal Sinus Neoplasms
